# face morphogenesis

Organism: Sus scrofa
Source: Gene Ontology annotations
Aspect: biological process
Evidence codes: IBA biological aspect of ancestor; IEA electronic annotation; ISS sequence or structural similarity

The process in which the anatomical structures of the face are generated and organized. The face is the ventral division of the head.

Genes annotated directly (2):
- CRISPLD2 (cysteine rich secretory protein LCCL domain containing 2): involved in, IBA; IEA
- TGFB3 (transforming growth factor beta 3): involved in, ISS; IEA

Genes annotated directly: involved in, IEA (10):
CRISPLD1, EP300, MSX1, NIPBL, PRICKLE1, PTPN11, RAB3GAP1, RRAS, STRA6, TGFB1

Identifier: GO:0060325
Parent terms: is a anatomical structure morphogenesis; part of head morphogenesis; part of face development
